Disease: primary ovarian insufficiency 15
Species: Homo sapiens
Database: Alliance of Genome Resources disease annotations
Description: A primary ovarian insufficiency that is characterized by onset of oligomenorrhea in the third decade of life, with small ovaries, reduced number of follicles, and elevated gonadotropic hormones and that has material basis in homozygous mutation in the FANCM gene on chromosome 14q21.
Identifier: DOID:0080872
Synonyms: POF15; premature ovarian failure 15
Parent terms: is a autosomal recessive disease; is a primary ovarian insufficiency
Evidence codes: IAGP association of genotype and phenotype

Associated genes (1):
- FANCM (FA complementation group M): implicated, IAGP
